DHX16 (Homo sapiens): relations recorded in curated interaction databases

DHX16 interacts with AATF (BioGRID) [PMID 31363146]; ACE2 (BioGRID) [PMID 36057605]; ACTC1 (BioGRID) [PMID 30890647]; AJUBA (BioGRID) [PMID 33961781]; AKIRIN2 (BioGRID) [PMID 33961781]; AKR7L (BioGRID) [PMID 33961781]; ALKBH2 (BioGRID) [PMID 26344197]; ANLN (BioGRID) [PMID 31586073, 33961781]; AP3M1 (BioGRID) [PMID 33961781]; APEX1 (BioGRID) [PMID 28986522, 34079125]; APP (BioGRID) [PMID 21832049]; APPBP2 (BioGRID) [PMID 32296183]; ARMC7 (IntAct) [PMID 33509932]; BIRC3 (BioGRID) [PMID 30948266]; BIRC8 (BioGRID) [PMID 33961781]; BLMH (BioGRID) [PMID 33961781]; BMI1 (IntAct/BioGRID) [PMID 34316702]; BRD4 (BioGRID) [PMID 31239290, 32416067]; BRD7 (BioGRID) [PMID 30940648]; BUD13 (IntAct) [PMID 33509932]; C2orf73 (BioGRID) [PMID 33961781]; CAPRIN1 (BioGRID) [PMID 35831314]; CAPZB (BioGRID) [PMID 35271311]; CBX3 (BioGRID) [PMID 34079125]; CDC20B (BioGRID) [PMID 33961781].
DHX16 interacts with CDC5L (IntAct/BioGRID) [PMID 29395067, 33509932]; CDKL5 (IntAct/BioGRID) [PMID 26186194, 28514442]; CFAP141 (BioGRID) [PMID 33961781]; CIT (BioGRID) [PMID 31586073]; CLEC16A (BioGRID) [PMID 36538041]; COIL (IntAct/BioGRID/HPRD) [PMID 16713569, 34079125]; CPLX2 (BioGRID) [PMID 33961781]; CPSF3 (BioGRID) [PMID 35831314]; CPSF6 (BioGRID) [PMID 35271311, 35831314]; CPSF7 (BioGRID) [PMID 35831314]; CRIPT (IntAct) [PMID 33509932]; CRNKL1 (IntAct) [PMID 33509932]; CSNK1E (BioGRID) [PMID 26344197]; CSNK2A1 (IntAct/BioGRID) [PMID 22113938]; CUL7 (BioGRID) [PMID 24711643]; CWC15 (IntAct) [PMID 33509932]; CWC22 (IntAct) [PMID 33509932]; CWC27 (IntAct) [PMID 33509932]; DDRGK1 (BioGRID) [PMID 32807901]; DDX23 (BioGRID) [PMID 34079125]; DEK (IntAct/BioGRID) [PMID 30021884]; DHX38 (IntAct/BioGRID) [PMID 22365833]; DHX40 (BioGRID) [PMID 34079125]; DHX8 (BioGRID) [PMID 34079125]; DISC1 (IntAct) [PMID 31413325].
DHX16 interacts with EFTUD2 (IntAct) [PMID 33509932]; EGFR (BioGRID) [PMID 28065597]; EHD2 (BioGRID) [PMID 22939629]; EP300 (BioGRID) [PMID 33742100]; ERCC3 (BioGRID) [PMID 35831314]; ESS2 (IntAct/BioGRID) [PMID 22365833]; EZH1 (BioGRID) [PMID 33961781]; FADS3 (IntAct/BioGRID) [PMID 28514442]; FBXO5 (BioGRID) [PMID 33961781]; FBXW7 (BioGRID) [PMID 33658012]; FOXL2 (IntAct/BioGRID) [PMID 25609649]; FOXN2 (BioGRID) [PMID 33961781]; FTH1 (BioGRID) [PMID 33961781]; GABPB1 (BioGRID) [PMID 22939629]; GCC2 (BioGRID) [PMID 22939629]; GNL2 (BioGRID) [PMID 33961781]; GON4L (BioGRID) [PMID 22939629]; GPKOW (IntAct/BioGRID) [PMID 22365833, 25296192, 28514442, 33509932, 33961781]; GSPT1 (BioGRID) [PMID 22939629]; H2BC10 (BioGRID) [PMID 34079125]; H2BC4 (BioGRID) [PMID 34079125]; H2BC6 (BioGRID) [PMID 34079125]; H2BC7 (BioGRID) [PMID 34079125]; H2BC8 (BioGRID) [PMID 34079125]; H3-3A (BioGRID) [PMID 36089195].
DHX16 interacts with H3-3B (BioGRID) [PMID 36089195]; HABP4 (BioGRID) [PMID 28695742]; HDLBP (BioGRID) [PMID 36244648]; HELQ (BioGRID) [PMID 22939629]; HOMEZ (BioGRID) [PMID 32296183]; HSD17B4 (IntAct/BioGRID) [PMID 30021884]; HULC (BioGRID) [PMID 32572027]; IFI16 (BioGRID) [PMID 25693804]; IFI27L1 (BioGRID) [PMID 33961781]; ILF3 (BioGRID) [PMID 26344197]; JAK3 (IntAct/BioGRID) [PMID 26496610]; JUN (IntAct) [PMID 25609649]; KAT14 (BioGRID) [PMID 33961781]; KIF20A (BioGRID) [PMID 31586073]; KIF23 (BioGRID) [PMID 31586073]; LBH (BioGRID) [PMID 33961781]; LGALS9C (BioGRID) [PMID 33961781]; LINC02910 (BioGRID) [PMID 33961781]; LMNA (IntAct/BioGRID) [PMID 29568061]; LRRK2 (IntAct) [PMID 24725412, 31046837]; LSM2 (BioGRID) [PMID 22939629]; LSM5 (BioGRID) [PMID 22939629]; LSM6 (BioGRID) [PMID 22939629]; LZTS2 (BioGRID) [PMID 26186194]; MAB21L2 (BioGRID) [PMID 33961781].
DHX16 interacts with MAP1LC3B (BioGRID) [PMID 33545068]; MAVS (BioGRID) [PMID 35263596]; MEGF10 (IntAct/BioGRID/HPRD) [PMID 12421765]; MIF4GD (BioGRID) [PMID 22939629]; MRE11 (BioGRID) [PMID 35831314]; MTR (BioGRID) [PMID 22939629]; MYC (BioGRID) [PMID 29467282]; MYO19 (BioGRID) [PMID 34133714]; NAA40 (BioGRID) [PMID 22939629]; NCBP3 (IntAct) [PMID 32960270]; NOP56 (BioGRID) [PMID 34079125]; NR2C2 (BioGRID) [PMID 30463901]; NTRK1 (BioGRID) [PMID 25921289]; NUDCD1 (IntAct/BioGRID) [PMID 25036637]; NUDT21 (BioGRID) [PMID 35831314]; NUP50 (BioGRID) [PMID 34079125]; OBSL1 (BioGRID) [PMID 24711643]; OIP5 (BioGRID) [PMID 33961781]; PARP1 (BioGRID) [PMID 34079125]; PCF11 (BioGRID) [PMID 35831314]; PHF5A (IntAct) [PMID 33509932]; PINK1 (BioGRID) [PMID 31300519]; PLEKHA4 (BioGRID) [PMID 31091453]; PLOD3 (IntAct/BioGRID) [PMID 30021884]; PLRG1 (IntAct) [PMID 33509932].
DHX16 interacts with POLH (IntAct/BioGRID) [PMID 26496610]; POLR1G (BioGRID) [PMID 34079125]; PPIL2 (IntAct) [PMID 33509932]; PRKCD (IntAct/BioGRID) [PMID 26496610]; PRKN (BioGRID) [PMID 35509820]; PRMT3 (BioGRID) [PMID 33961781]; PRPF8 (IntAct) [PMID 33509932]; PSENEN (BioGRID) [PMID 33961781]; PTBP1 (BioGRID) [PMID 35831314]; PUS7 (BioGRID) [PMID 26344197]; PYHIN1 (BioGRID) [PMID 28077445]; PYROXD1 (BioGRID) [PMID 22939629]; RAF1 (BioGRID) [PMID 36244648]; RBBP8 (BioGRID) [PMID 31636387]; RBM48 (IntAct) [PMID 33509932]; RBMX2 (IntAct) [PMID 33509932]; RHOBTB1 (BioGRID) [PMID 31871319]; RIGI (BioGRID) [PMID 35263596]; RNF113A (IntAct) [PMID 33509932]; RNPS1 (BioGRID) [PMID 33961781]; RPL31 (BioGRID) [PMID 33961781]; SCNM1 (IntAct) [PMID 33509932]; SERBP1 (BioGRID) [PMID 28695742, 33961781]; SERF2 (BioGRID) [PMID 33961781]; SETDB2 (IntAct/BioGRID) [PMID 28514442, 33961781].
DHX16 interacts with SF3B1 (IntAct) [PMID 33509932]; SF3B2 (IntAct/BioGRID) [PMID 22365833, 33509932]; SF3B3 (IntAct) [PMID 33509932]; SF3B4 (IntAct) [PMID 33509932]; SF3B5 (IntAct) [PMID 33509932]; SF3B6 (IntAct) [PMID 33509932]; SIRT7 (BioGRID) [PMID 22586326]; SLC2A7 (BioGRID) [PMID 33961781]; SMAD3 (IntAct/BioGRID) [PMID 26496610]; SNIP1 (IntAct) [PMID 33509932]; SNRNP200 (IntAct) [PMID 33509932]; SNRNP27 (BioGRID) [PMID 2479028]; SNRNP40 (IntAct/BioGRID) [PMID 2479028, 33509932, 37689310]; SNRPB (IntAct) [PMID 33509932]; SNRPC (BioGRID) [PMID 33961781]; SNRPD1 (IntAct) [PMID 33509932]; SNRPD2 (IntAct) [PMID 33509932]; SNRPD3 (IntAct) [PMID 33509932]; SNRPE (IntAct) [PMID 33509932]; SNRPF (IntAct) [PMID 33509932]; SNRPG (IntAct) [PMID 33509932]; SNW1 (IntAct) [PMID 33509932]; SPCS1 (BioGRID) [PMID 33961781]; SRRM1 (IntAct/BioGRID) [PMID 16159877, 33509932]; SRRM2 (IntAct/BioGRID) [PMID 16159877, 33509932].
DHX16 interacts with SRSF6 (BioGRID) [PMID 33961781]; SUMO1 (BioGRID) [PMID 33961781]; TADA2A (BioGRID) [PMID 20508642]; TCEA2 (BioGRID) [PMID 22939629]; TCEAL7 (BioGRID) [PMID 33961781]; TERF2IP (BioGRID) [PMID 34079125]; TFIP11 (BioGRID) [PMID 34133714]; TJP1 (BioGRID) [PMID 35831314]; TNIK (IntAct) [PMID 31413325]; TOP1 (BioGRID) [PMID 35271311]; TOP2A (IntAct/BioGRID) [PMID 30021884]; TP53 (BioGRID) [PMID 32807901]; TRIM25 (BioGRID) [PMID 29117863]; TRIM28 (BioGRID) [PMID 29955894]; TRIM6 (BioGRID) [PMID 35263596]; TRIM67 (BioGRID) [PMID 36215168]; TTC29 (IntAct/BioGRID) [PMID 26186194, 28514442]; TXLNB (BioGRID) [PMID 33961781]; U2AF2 (BioGRID) [PMID 35831314]; UBC (BioGRID) [PMID 35263596]; UBE2O (BioGRID) [PMID 33961781]; VCAM1 (IntAct) [PMID 22623428]; WDR44 (BioGRID) [PMID 22939629]; XAB2 (IntAct/BioGRID) [PMID 22365833]; XPO1 (BioGRID) [PMID 26673895].
DHX16 interacts with XRCC6 (BioGRID) [PMID 30585729]; ZFYVE27 (BioGRID) [PMID 33961781]; ZNF330 (BioGRID) [PMID 34079125]; ZRANB1 (BioGRID) [PMID 35944360].
DHX16 is in a complex with ACIN1 (CORUM) [PMID 12226669]; ALYREF (CORUM) [PMID 12226669]; AQR (CORUM) [PMID 12226669]; BCAS2 (CORUM) [PMID 12226669]; BUD13 (CORUM) [PMID 12226669]; BUD31 (CORUM) [PMID 12226669]; CACTIN (CORUM) [PMID 12226669]; CAPRIN1 (CORUM) [PMID 11060040]; CD2BP2 (CORUM) [PMID 12226669]; CDC40 (CORUM) [PMID 12226669]; CDC5L (CORUM) [PMID 12226669]; CDK12 (CORUM) [PMID 12226669]; CFAP20 (CORUM) [PMID 12226669]; CIRBP (CORUM) [PMID 12226669]; CLP1 (CORUM) [PMID 11060040]; CPSF3 (CORUM) [PMID 11060040]; CPSF6 (CORUM) [PMID 11060040, 12226669]; CPSF7 (CORUM) [PMID 11060040]; CRNKL1 (CORUM) [PMID 12226669]; CTNNBL1 (CORUM) [PMID 12226669]; CWC15 (CORUM) [PMID 12226669]; CWC22 (CORUM) [PMID 12226669]; DDX17 (CORUM) [PMID 12226669]; DDX23 (CORUM) [PMID 12226669]; DDX39B (CORUM) [PMID 12226669].
DHX16 is in a complex with DDX3X (CORUM) [PMID 12226669]; DDX41 (CORUM) [PMID 12226669]; DDX46 (CORUM) [PMID 12226669]; DDX5 (CORUM) [PMID 12226669]; DHX15 (CORUM) [PMID 12226669]; DHX38 (CORUM) [PMID 12226669]; DHX8 (CORUM) [PMID 12226669]; DHX9 (CORUM) [PMID 12226669]; DNAJC8 (CORUM) [PMID 12226669]; EFTUD2 (CORUM) [PMID 12226669]; EIF4A3 (CORUM) [PMID 12226669]; ERCC3 (CORUM) [PMID 11060040]; ESS2 (CORUM) [PMID 12226669]; GTF2H4 (CORUM) [PMID 11060040]; HTATSF1 (CORUM) [PMID 12226669]; IGF2BP3 (CORUM) [PMID 12226669]; IK (CORUM) [PMID 12226669]; ISY1 (CORUM) [PMID 12226669]; LSM2 (CORUM) [PMID 12226669]; LSM3 (CORUM) [PMID 12226669]; LSM4 (CORUM) [PMID 12226669]; LSM6 (CORUM) [PMID 12226669]; LSM7 (CORUM) [PMID 12226669]; LUC7L3 (CORUM) [PMID 12226669]; MAGOH (CORUM) [PMID 12226669].
DHX16 is in a complex with MFAP1 (CORUM) [PMID 12226669]; MOV10 (CORUM) [PMID 12226669]; MRE11 (CORUM) [PMID 11060040]; MTREX (CORUM) [PMID 12226669]; NCBP1 (CORUM) [PMID 12226669]; NCBP2 (CORUM) [PMID 12226669]; NUDT21 (CORUM) [PMID 11060040, 12226669]; PABPC1 (CORUM) [PMID 12226669]; PAXBP1 (CORUM) [PMID 12226669]; PCF11 (CORUM) [PMID 11060040]; PLRG1 (CORUM) [PMID 12226669]; PPIE (CORUM) [PMID 12226669]; PPIH (CORUM) [PMID 12226669]; PPIL1 (CORUM) [PMID 12226669]; PPIL2 (CORUM) [PMID 12226669]; PPIL3 (CORUM) [PMID 12226669]; PPM1G (CORUM) [PMID 12226669]; PPWD1 (CORUM) [PMID 12226669]; PRP4K (CORUM) [PMID 12226669]; PRPF18 (CORUM) [PMID 12226669]; PRPF19 (CORUM) [PMID 12226669]; PRPF3 (CORUM) [PMID 12226669]; PRPF31 (CORUM) [PMID 12226669]; PRPF4 (CORUM) [PMID 12226669]; PRPF40A (CORUM) [PMID 12226669].
DHX16 is in a complex with PRPF6 (CORUM) [PMID 12226669]; PRPF8 (CORUM) [PMID 12226669]; PTBP1 (CORUM) [PMID 11060040]; PUF60 (CORUM) [PMID 12226669]; RBM15 (CORUM) [PMID 12226669]; RBM17 (CORUM) [PMID 12226669]; RBM22 (CORUM) [PMID 12226669]; RBM25 (CORUM) [PMID 12226669]; RBM39 (CORUM) [PMID 12226669]; RBM8A (CORUM) [PMID 12226669]; RNPS1 (CORUM) [PMID 12226669]; SART1 (CORUM) [PMID 12226669]; SF1 (CORUM) [PMID 12226669]; SF3A1 (CORUM) [PMID 12226669]; SF3A2 (CORUM) [PMID 12226669]; SF3A3 (CORUM) [PMID 12226669]; SF3B1 (CORUM) [PMID 12226669]; SF3B2 (CORUM) [PMID 12226669]; SF3B3 (CORUM) [PMID 12226669]; SF3B4 (CORUM) [PMID 12226669]; SF3B6 (CORUM) [PMID 12226669]; SFPQ (CORUM) [PMID 11060040]; SLU7 (CORUM) [PMID 12226669]; SMNDC1 (CORUM) [PMID 12226669]; SMU1 (CORUM) [PMID 12226669].
DHX16 is in a complex with SNRNP200 (CORUM) [PMID 12226669]; SNRNP27 (CORUM) [PMID 12226669]; SNRNP40 (CORUM) [PMID 12226669]; SNRNP70 (CORUM) [PMID 12226669]; SNRPA (CORUM) [PMID 12226669]; SNRPA1 (CORUM) [PMID 12226669]; SNRPB (CORUM) [PMID 12226669]; SNRPB2 (CORUM) [PMID 12226669]; SNRPC (CORUM) [PMID 12226669]; SNRPD1 (CORUM) [PMID 12226669]; SNRPD2 (CORUM) [PMID 12226669]; SNRPD3 (CORUM) [PMID 12226669]; SNRPE (CORUM) [PMID 12226669]; SNRPF (CORUM) [PMID 12226669]; SNRPG (CORUM) [PMID 12226669]; SNU13 (CORUM) [PMID 12226669]; SNW1 (CORUM) [PMID 12226669]; SPEN (CORUM) [PMID 12226669]; SRRM1 (CORUM) [PMID 12226669]; SRRM2 (CORUM) [PMID 12226669]; SRRT (CORUM) [PMID 12226669]; SRSF1 (CORUM) [PMID 12226669]; SRSF11 (CORUM) [PMID 12226669]; SRSF2 (CORUM) [PMID 12226669]; SRSF3 (CORUM) [PMID 12226669].
DHX16 is in a complex with SRSF4 (CORUM) [PMID 12226669]; SRSF5 (CORUM) [PMID 12226669]; SRSF6 (CORUM) [PMID 12226669]; SRSF7 (CORUM) [PMID 12226669]; SRSF9 (CORUM) [PMID 12226669]; SYF2 (CORUM) [PMID 12226669]; TCERG1 (CORUM) [PMID 12226669]; TFIP11 (CORUM) [PMID 12226669]; THOC1 (CORUM) [PMID 12226669]; THOC2 (CORUM) [PMID 12226669]; THOC3 (CORUM) [PMID 12226669]; THOC5 (CORUM) [PMID 12226669]; THOC6 (CORUM) [PMID 12226669]; THOC7 (CORUM) [PMID 12226669]; TJP1 (CORUM) [PMID 11060040]; TRA2B (CORUM) [PMID 12226669]; TRIR (CORUM) [PMID 12226669]; TXNL4A (CORUM) [PMID 12226669]; U2AF1 (CORUM) [PMID 11060040, 12226669]; U2AF2 (CORUM) [PMID 11060040, 12226669]; U2SURP (CORUM) [PMID 12226669]; USP39 (CORUM) [PMID 12226669]; VIRMA (CORUM) [PMID 12226669]; WBP11 (CORUM) [PMID 12226669]; WTAP (CORUM) [PMID 12226669].
DHX16 is in a complex with XAB2 (CORUM) [PMID 12226669]; ZNF207 (CORUM) [PMID 12226669].